GO term: dolichal reductase (NADPH) activity
Species: Drosophila melanogaster
Database: Gene Ontology annotations
Description: Catalysis of the reaction: a di-trans,poly-cis-dolichol + NADP+ = a di-trans,poly-cis-dolichal + NADPH + H+.
Identifier: GO:0160197
Synonyms: dolichal reductase [NAD(P)+] activity
Parent terms: is a oxidoreductase activity, acting on the CH-CH group of donors, NAD or NADP as acceptor
Aspect: molecular function
Evidence codes: ISS sequence or structural similarity

Genes annotated directly (1):
- CG11200 (uncharacterized protein): enables, ISS
